PMC7376645-12199 2020 871 MOESM2 ESM.xlsx-Table S2-Table S2 List Of Up Down Regulated Genes In HCC Tissues Compared With Normal Liver Tissues
Homo sapiens, Enrichr library Rummagene signatures

Study: PMC7376645
Set type: gene sets mined from supplementary tables of open-access papers
Resource: https://rummagene.com/

Labelled up (116):
ACAN, ACKR5, AKR1B10, AKR1B15, ANKRD55, B3GNT4, B4GALNT1, BIRC5, BRSK2, BUB1, BUB1B, CCL15, CCL23, CCNB2, CDC20, CDC25C, CDC45, CDCA2, CDKN3, CENPA, CENPI, CENPK, CENPM, CLSPN, CNDP1,
COL24A1, COL9A1, COLEC10, CRHBP, CSMD2, CTNNA3, DDN, DEPDC1, DIAPH3, DLGAP5, DLK2, E2F7, EGFL6, EME1, EPS8L3, ERCC6L, EXO1, FANCB, FBXO43, GNG4, GPM6A, GPR19, GTSE1, HASPIN, HJURP,
HOXD8, HOXD9, HTR1D, IGF2BP1, IL33R, ISL2, KIF15, KIF18A, KIF18B, KIF19, KIF20A, KIF2C, KIF4A, KIF4B, LHX4, LY6H, MATN3, MCM10, MELK, MEP1A, MESP2, MMP12, MND1, MYO18B, NCAPG,
NDC80, NEIL3, NEK2, NTF3, NUF2, PBK, PDIA2, PIMREG, POLQ, PPP2R2C, PZP, RAB3B, RAD54L, RANBP3L, RDM1, RSPO3, RTKN2, RUMY1, RUMY2, RUMY3, RUMY4, SGO1, SH2D5, SHOX2, SIX1,
SKA3, SLC24A5, SLC7A11, SPC24, SPC25, TPPP2, TRAIP, TRIM54, TROAP, TTK, UBE2C, ULBP1, ULBP2, ULBP3, ZIC2, ZIC5
